Organism: Mus musculus
Source: Gene Ontology annotations
Aspect: biological process
Evidence codes: IDA direct assay; IMP mutant phenotype; ISO sequence orthology; ISS sequence or structural similarity

Genes annotated directly (3):
- Adipoq (adiponectin, C1Q and collagen domain containing): involved in, ISS; ISO
- Epm2aip1 (EPM2A interacting protein 1): acts upstream of or within, IMP (occurs in liver; positively regulates alpha-1,4-glucan glucosyltransferase (UDP-glucose donor) activity) PMID:24142699; IMP (occurs in skeletal muscle; positively regulates alpha-1,4-glucan glucosyltransferase (UDP-glucose donor) activity) PMID:24142699
- Ppp1r3g (protein phosphatase 1, regulatory subunit 3G): acts upstream of or within, IDA (positively regulates alpha-1,4-glucan glucosyltransferase (UDP-glucose donor) activity) PMID:21471512; IMP (positively regulates alpha-1,4-glucan glucosyltransferase (UDP-glucose donor) activity) PMID:21471512

GO term: positive regulation of glycogen (starch) synthase activity
Any process that activates or increases the frequency, rate or extent of glycogen (starch) synthase activity.
Identifier: GO:2000467
Synonyms: positive regulation of glycogen (starch) synthetase activity; positive regulation of UDP-glucose-glycogen glucosyltransferase activity; positive regulation of UDP-glucose:glycogen 4-alpha-D-glucosyltransferase activity; positive regulation of UDP-glycogen synthase activity; positive regulation of UDPG-glycogen synthetase activity; positive regulation of UDPG-glycogen transglucosylase activity
Parent terms: is a positive regulation of catalytic activity; is a regulation of glycogen (starch) synthase activity
